DNA metabolic process (GO:0006259)
Caenorhabditis elegans, WormEnrichr library Coexpression Predicted GO Biological Process 2018

Set type: genes predicted for the term from their co-expression with genes already linked to it

Genes (50):
- ani-1 (Anillin-like protein 1)
- apc-1 (Anaphase-promoting complex subunit 1)
- ari-1.4 (Ariadne domain-containing protein;RBR-type E3 ubiquitin transferase)
- athp-2 (Bromodomain adjacent to zinc finger domain protein 1A)
- cku-70 (Ku domain-containing protein)
- ctf-4 (WDHD1/CFT4 second beta-propeller domain-containing protein)
- cyk-4 (Rac GTPase-activating protein 1)
- dna-2 (DNA replication ATP-dependent helicase/nuclease DNA2)
- drsh-1 (Ribonuclease 3)
- dscc-1 (Sister chromatid cohesion protein DCC1)
- efl-1 (E2F/DP family winged-helix DNA-binding domain-containing protein)
- eri-1 (3'-5' exonuclease eri-1)
- gld-3 (Defective in germ line development protein 3)
- glp-1 (glp-1/Notch intracellular domain)
- gon-4 (GON-4-like protein)
- hcp-4 (HoloCentric chromosome binding Protein)
- him-1 (Structural maintenance of chromosomes protein 1)
- him-17 (High Incidence of Males (increased X chromosome loss))
- hira-1 (Protein HIRA;Protein HIRA-like C-terminal domain-containing protein)
- hsr-9 (Protein hsr-9)
- htp-3 (HORMA domain-containing protein)
- icp-1 (Inner centromere protein ARK-binding domain-containing protein)
- isw-1 (Chromatin-remodeling complex ATPase chain isw-1)
- klp-19 (Kinesin-like protein klp-19)
- lex-1 (Tat-binding homolog 7)
- lin-54 (CRC domain-containing protein;Protein lin-54)
- mcm-10 (Protein MCM10 homolog)
- mes-4 (Histone-lysine N-methyltransferase mes-4)
- mre-11 (Double-strand break repair protein mre-11)
- msh-2 (DNA mismatch repair proteins mutS family domain-containing protein)
- mut-7 (Exonuclease mut-7)
- nasp-2 (Tetratricopeptide SHNi-TPR domain-containing protein)
- nop-1 (Pseudocleavage protein nop-1)
- npp-10 (Nuclear pore complex protein Nup98)
- npp-15 (Nuclear pore complex protein 15)
- orc-1 (Origin recognition complex subunit 1)
- pash-1 (DRBM domain-containing protein)
- pig-1 (Maternal embryonic leucine zipper kinase)
- plk-1 (Serine/threonine-protein kinase plk-1)
- pold-1 (DNA polymerase delta catalytic subunit)
- pole-1 (DNA polymerase epsilon catalytic subunit)
- rad-51 (DNA repair protein RAD51 homolog)
- rcor-1 (REST corepressor rcor-1)
- scc-1 (Sister chromatid cohesion protein 1)
- smc-4 (Structural maintenance of chromosomes protein 4)
- smgl-2 (ATP-dependent RNA helicase DHX34)
- sun-1 (Sun domain-containing protein 1)
- tim-1 (Protein timeless homolog)
- wee-1.3 (Membrane-associated tyrosine- and threonine-specific cdc2-inhibitory kinase wee-1.3)
- zen-4 (Kinesin-like protein)
